limb morphogenesis
Xenopus laevis, Gene Ontology annotations

The process in which the anatomical structures of a limb are generated and organized. A limb is a paired appendage of a tetrapod used for locomotion or grasping.

Identifier: GO:0035108
Parent terms: is a appendage morphogenesis; part of limb development
Child terms with annotated genes: embryonic limb morphogenesis (5); forelimb morphogenesis (1); hindlimb morphogenesis (1); limb bud formation (3)
Aspect: biological process
Evidence codes: IEA electronic annotation

Genes annotated directly (3):
- sall3.S (spalt-like transcription factor 3 S homeolog): acts upstream of or within, IEA
- sall4.S (spalt-like transcription factor 4 S homeolog): acts upstream of or within, IEA
- sall3.L (spalt-like transcription factor 3 L homeolog): acts upstream of or within, IEA

Further genes annotated to more specific terms (9):
fgf8.L, fgf9.S, krt12.6.S, krt62.L, map3k20.L, sall1.L, sall1.S, sall4.L, tfap2b.L
